Compound: WAY-347285
Species: Homo sapiens
Database: Probes & Drugs

Targets (4):
- ALDH1A1 (aldehyde dehydrogenase 1 family member A1): biochemical pActivity 5.35
- FTL (ferritin light chain): biochemical pActivity 4.5
- MAPT (microtubule associated protein tau): biochemical pActivity 4.45
- NPSR1 (neuropeptide S receptor 1): biochemical pActivity 4.6
